Organism: Escherichia coli K-12
Source: Gene Ontology annotations
Aspect: biological process
Evidence codes: IDA direct assay; IEA electronic annotation; IMP mutant phenotype

Genes annotated directly (5):
- cheR (chemotaxis protein methyltransferase): involved in, IDA PMID:15916610
- rcsF (sensor lipoprotein RcsF): involved in, IEA
- cheB (protein-glutamate methylesterase/protein glutamine deamidase): involved in, IDA PMID:15916610
- tar (methyl-accepting chemotaxis protein Tar): involved in, IMP PMID:15916610
- cheW (chemotaxis protein CheW): involved in, IDA PMID:15916610

Further genes annotated to more specific terms (71):
- arcA (DNA-binding transcriptional dual regulator ArcA)
- arcB (sensor histidine kinase ArcB)
- atoC (DNA-binding transcriptional activator/ornithine decarboxylase inhibitor AtoC)
- atoS (sensor histidine kinase AtoS)
- baeR (DNA-binding transcriptional activator BaeR)
- baeS (sensor histidine kinase BaeS)
- barA (sensor histidine kinase BarA)
- basR (DNA-binding transcriptional dual regulator BasR)
- basS (sensor histidine kinase BasS)
- bluF (blue light- and temperature-regulated antirepressor BluF)
- btsR (DNA-binding transcriptional dual regulator BtsR)
- btsS (high-affinity pyruvate receptor)
- cadC (DNA-binding transcriptional activator CadC)
- CheA(L)
- cheY (chemotaxis protein CheY)
- cpxA (sensor histidine kinase CpxA)
- cpxR (DNA-binding transcriptional dual regulator CpxR)
- creB (DNA-binding transcriptional regulator CreB)
- creC (sensory histidine kinase CreC)
- cusR (DNA-binding transcriptional activator CusR)
- cusS (sensor histidine kinase CusS)
- dcuR (DNA-binding transcriptional activator DcuR)
- dcuS (sensor histidine kinase DcuS)
- dpiA (DNA-binding transcriptional dual regulator DpiA)
- dpiB (sensor histidine kinase DpiB)
- envZ (sensor histidine kinase EnvZ)
- evgA (DNA-binding transcriptional activator EvgA)
- evgS (sensor histidine kinase EvgS)
- fimZ (LuxR family transcriptional regulator FimZ)
- glnG (DNA-binding transcriptional dual regulator NtrC)
- glnL (protein histidine kinase NtrB)
- glrK (histidine kinase GlrK)
- glrR (DNA-binding transcriptional activator GlrR)
- hprR (DNA-binding transcriptional dual regulator HprR)
- hprS (sensor histidine kinase HprS)
- igaA (inner membrane protein involved in phosphorelay system)
- kdpD (sensor histidine kinase KdpD)
- kdpE (DNA-binding transcriptional dual regulator KdpE)
- narL (DNA-binding transcriptional dual regulator NarL)
- narP (DNA-binding transcriptional dual regulator NarP)
- narQ (sensor histidine kinase NarQ)
- narX (sensor histidine kinase NarX)
- norR (DNA-binding transcriptional dual regulator NorR)
- ompR (DNA-binding transcriptional dual regulator OmpR)
- phoB (DNA-binding transcriptional dual regulator PhoB)
- phoP (DNA-binding transcriptional dual regulator PhoP)
- phoQ (sensor histidine kinase PhoQ)
- phoR (sensor histidine kinase PhoR)
- proP (osmolyte:H(+) symporter ProP)
- proQ (RNA chaperone ProQ)
- prpR (DNA-binding transcriptional dual regulator PrpR)
- pyrR (DNA-binding transcriptional activator PyrR)
- pyrS (sensor histidine kinase PyrS)
- qseB (DNA-binding transcriptional activator QseB)
- qseC (sensor histidine kinase QseC)
- rcsB (DNA-binding transcriptional activator RcsB)
- rcsC (histidine kinase RcsC)
- rcsD (RcsD phosphotransferase)
- rssB (regulator of RpoS)
- rstA (DNA-binding transcriptional regulator RstA)
- rstB (sensor histidine kinase RstB)
- torR (DNA-binding transcriptional dual regulator TorR)
- torS (sensor histidine kinase TorS)
- uhpA (DNA-binding transcriptional activator UhpA)
- uhpB (sensor histidine kinase UhpB)
- uhpC (inner membrane protein sensing glucose-6-phosphate)
- uvrY (DNA-binding transcriptional activator UvrY)
- ygeH (putative transcriptional regulator YgeH)
- yqeI (putative transcriptional regulator YqeI)
- zraR (DNA-binding transcriptional activator ZraR)
- zraS (sensor histidine kinase ZraS)

GO term: intracellular signal transduction
The process in which a signal is passed on to downstream components within the cell, which become activated themselves to further propagate the signal and finally trigger a change in the function or state of the cell.
Identifier: GO:0035556
Parent terms: is a signal transduction
Child terms with annotated genes: phosphorelay signal transduction system (69); osmosensory signaling pathway (4); intracellular receptor signaling pathway (1)
